Organism: Homo sapiens
Source: ChEA3 tissue library, liver
Content: genes co-expressed with the factor in samples of this tissue

Co-expressed genes (300):
CYP2F2P, PCP2, MINDY1, RAB37, WHAMMP2, PTPN18, ZGLP1, SH3BGRL2, CCT6A3P, NRGN, AP000705.8, RRM2P3, RP11-1180F24.1, PF4, CCT6A2P, CXCR2P1, GRAP2, MAP3K7CL, ALOX12, GP1BA, SCFD2, PPBPP2, SH3BGRL, TNNC2, BEND2,
CLK3P2, FAM81B, SELP, NIPSNAP3B, ZNF271P, MIR1199, GP9, ENKUR, F13A1, EFHC2, TREML1, TPT1P4, ARHGEF9, MPL, FRMD3, PRUNE1, GPR55, GSTA6P, TRAPPC3L, SPX, LY6G6F, CMTM5, RGS6, RGS10, GP6,
INKA1, E2F6P4, ANKRD55, CAVIN2, DNM3, GLYATL1P2, CNST, TLK1, MPIG6B, SEC14L5, LGALS12, PTCRA, TMEM40, AP000580.1, ACCSL, RAB27B, ACRBP, AC007906.1, RABGAP1L, PLAAT1, DDX11L1, PSTPIP2, ARMC3, STMP1, PPBP,
RNF212B, RP3-370M22.8, AKAP19, LSMEM1, PDE6H, BANK1, EGF, MED12L, SLC18A2, CD226, NT5C3A, HEXIM2, RP11-142C4.5, LIMS1, LOXHD1, RP11-142C4.4, GGTA1P, CCDC175, MLH3, TBPL1, RP11-420K14.3, TLR5, OR2L13, TRPC2, LMOD3,
ZNF365, DYTN, CA2, PVALB, GUCY1B1, PIP4K2A, GLYATL1P1, METTL21EP, ZNF185, SCGB1C2, CTD-3214H19.16, GNG11, DAPP1, PRR29, TM6SF1, CCL5, ACSBG1, PXT1, RP11-628J14.1, ITGA2B, SMIM5, RP11-578F21.9, PRKAR2B, TRBV28, NAT8B,
AGBL5, CCDC7, SVIP, AC006116.22, DGKG, NT5C3AP1, TUBA8, TMEM91, GNG8, PCYT1B, GP1BB, TRAPPC1, ZNF385D, TUBB1, AL356053.1, CPNE5, C12orf76, MARCHF2, LGALSL, PIP4P2, RARRES2P4, TRAPPC2, ATL1, PTP4A2P2, PF4V1,
TRBV7-5, DRC7, KIF2A, SKAP2, RPL23AP37, CETN4P, RSU1, SAXO6, HACD4, CABP5, LY6G5C, TRBV7-4, FAM30C, SNN, WHAMMP3, DDX11L9, PRIMPOL, CAPN11, GRM6, SLA2, SCGB1C1, PLEKHA8P1, CD40LG, CEP162, H2AC6,
RSPH14, MAX, CPNE4, DDX11L2, M1AP, SCLT1, DDX11L16, ITM2A, OR2B6, PCMTD1, RD3L, VN1R110P, RP11-179A10.2, RP11-550F7.1, AP1S2, DNAH12, OST4, ESAM, KIF28P, TRBV5-4, SLC6A4, RGS18, WFDC3, FO538757.2, MORC1,
LY6G6D, MMD, MAPRE2, ZFAND1, ELOVL7, MARCKSL1P2, FAM30B, OVOS2P, FTH1P20, RP11-420K14.2, TMC1, P2RY12, THEM5, ASS1P1, CMAHP, LDLRAP1, GSTM5, CYP2F1, BPIFB3, CFAP161, C6orf62, RUFY1, CATSPER1, MTURN, TRBV7-2,
P2RX1, OR2B2, JSRP1, TMEM140, UBXN11, LANCL3, PLA2G12A, PGBD4P1, H1-6, ZBTB14, NT5M, CRBN, AP003068.18, UBE2F, STON2, SECISBP2, CARD16, FYB1, ZNF438, NEXN, HNRNPA1P40, DDX11L10, NDUFAF4P3, NCBP2L, SLFN14,
CD28, PTGS1, YPEL5, ARL15, MTFR1L, LYPLAL1, TXNL4B, TEX9, SRSF6, GP5, GPSM3, CAMTA1, DAMA-236L13.19, GNAZ, ARHGAP18, HSPB3, MEIS1, MFSD1, TP53TG3D, CHRNA2, TSNAXIP1, C2orf68, FKBP1C, RP3-399J4.1, AC097711.1,
BEX3, METTL22, C2orf66, UIMC1, ITGB3, RAB4A, STAU2, GFI1B, LUC7L2, ROPN1L, AQP10, MTRNR2L5, AF146191.1, ZMYND12, MTHFD2L, LEPROT, MCEMP1, MBNL1, SMPD4P1, SLC35D3, TNFSF4, GLYATL2, PTGES3L, POC1B, NCOA4

Transcription factor: MTERF4 (mitochondrial transcription termination factor 4)
